# absent spleen

Organism: Mus musculus (genes given as human orthologs)
Source: Harmonizome dataset MPO Gene-Phenotype Associations
Set type: phenotype
Association: gene-phenotype associations from phenotyping studies of knockout mice
Measurement: association by various assays depending on phenotype

Genes (17):
- TCF21 (transcription factor 21)
- IFT140 (intraflagellar transport 140)
- DRC1 (dynein regulatory complex subunit 1)
- DNAH5 (dynein axonemal heavy chain 5)
- TLX1 (T cell leukemia homeobox 1)
- PCGF3 (polycomb group ring finger 3)
- NKX2-3 (NK2 homeobox 3)
- CCDC39 (coiled-coil domain 39 molecular ruler complex subunit)
- MKS1 (MKS transition zone complex subunit 1)
- WT1 (WT1 transcription factor)
- MEGF8 (multiple EGF like domains 8)
- NKX3-2 (NK3 homeobox 2)
- PKD2 (polycystin 2, transient receptor potential cation channel)
- PBX1 (PBX homeobox 1)
- SOX11 (SRY-box transcription factor 11)
- CFC1 (cryptic, EGF-CFC family member 1)
- KAT6A (lysine acetyltransferase 6A)

Link: http://www.informatics.jax.org/searches/Phat.cgi?id=MP:0000690
